syntaxin binding (GO:0019905)
Mus musculus, miEAA, GO Annotations indirect mature

microRNAs (134):
mmu-miR-144-3p mmu-miR-761 mmu-miR-466m-5p mmu-miR-1187 mmu-miR-1954 mmu-miR-33-3p mmu-miR-29a-3p mmu-miR-466k mmu-miR-136-5p mmu-miR-873a-5p mmu-miR-290a-5p mmu-miR-466h-5p mmu-miR-466p-5p mmu-miR-466d-5p mmu-miR-199b-3p mmu-miR-665-3p mmu-miR-299a-3p mmu-miR-466a-5p mmu-miR-883a-3p mmu-let-7b-5p mmu-miR-1971 mmu-miR-331-3p mmu-miR-7a-5p mmu-miR-574-5p mmu-miR-34a-5p
mmu-miR-105 mmu-miR-5127 mmu-miR-758-3p mmu-miR-324-3p mmu-miR-494-3p mmu-miR-129-1-3p mmu-miR-1192 mmu-miR-511-3p mmu-miR-3475-3p mmu-miR-669m-3p mmu-miR-181a-5p mmu-miR-466j mmu-miR-34c-5p mmu-miR-1896 mmu-miR-340-5p mmu-miR-1960 mmu-miR-17-5p mmu-miR-717 mmu-miR-33-5p mmu-miR-1981-5p mmu-miR-302c-3p mmu-miR-466i-3p mmu-miR-5135 mmu-miR-760-5p mmu-miR-10b-5p
mmu-miR-466l-5p mmu-miR-362-5p mmu-miR-223-3p mmu-miR-19b-3p mmu-miR-7b-5p mmu-miR-709 mmu-miR-3076-3p mmu-miR-129-2-3p mmu-miR-5134-5p mmu-miR-1195 mmu-miR-541-5p mmu-miR-302d-3p mmu-miR-3066-5p mmu-miR-329-3p mmu-miR-706 mmu-miR-883b-3p mmu-miR-876-5p mmu-miR-295-3p mmu-miR-302a-3p mmu-miR-149-5p mmu-miR-129-5p mmu-miR-29b-3p mmu-miR-302b-3p mmu-miR-294-3p mmu-miR-495-3p
mmu-miR-1933-3p mmu-miR-24-3p mmu-miR-297a-5p mmu-miR-297c-5p mmu-miR-29c-3p mmu-miR-669m-5p mmu-miR-190a-5p mmu-miR-466h-3p mmu-miR-770-3p mmu-miR-301b-3p mmu-miR-3064-5p mmu-miR-214-3p mmu-miR-362-3p mmu-miR-152-3p mmu-miR-34b-5p mmu-miR-297b-5p mmu-miR-296-5p mmu-miR-1199-5p mmu-miR-291a-3p mmu-miR-3097-3p mmu-miR-203-3p mmu-miR-3089-5p mmu-miR-434-3p mmu-miR-1912-3p mmu-miR-467f
mmu-miR-466e-5p mmu-miR-466m-3p mmu-miR-186-5p mmu-miR-15a-5p mmu-miR-3082-5p mmu-miR-298-5p mmu-miR-3097-5p mmu-miR-411-5p mmu-miR-384-3p mmu-miR-466o-3p mmu-miR-148b-3p mmu-miR-199a-3p mmu-miR-9-5p mmu-miR-1198-5p mmu-miR-453 mmu-miR-339-5p mmu-miR-3065-5p mmu-miR-3067-5p mmu-miR-466n-5p mmu-miR-425-5p mmu-miR-363-5p mmu-miR-3971 mmu-miR-26a-5p mmu-miR-3069-5p mmu-miR-148a-3p
mmu-miR-881-3p mmu-miR-3074-2-3p mmu-miR-194-5p mmu-miR-466i-5p mmu-miR-150-5p mmu-miR-3085-3p mmu-miR-10a-5p mmu-miR-804 mmu-miR-292a-5p
